Blood vessel endothelial cell
Homo sapiens, miEAA, Published cell specific mature

microRNAs (9):
- hsa-miR-1913
- hsa-miR-193a-3p
- hsa-miR-3661
- hsa-miR-3688-3p
- hsa-miR-4529-3p
- hsa-miR-4804-5p
- hsa-miR-505-3p
- hsa-miR-548n
- hsa-miR-548v
